CBI_307, allen brain
Homo sapiens, Human Reference Atlas ASCT+B tables

Located in: gray matter of hindbrain
Organ: allen brain
References: Siletti, Kimberly et al. 2022. "Transcriptomic diversity of cell types across the adult human brain." bioRxiv. https://doi.org/10.1101/2022.10.12.511898; https://doi.org/10.1101/2022.10.12.511898

Gene markers (4):
LINC02552, NXPH1, SCGN, VCAN
